Organism: Drosophila melanogaster
Source: FlyEnrichr library GO Biological Process GeneRIF Predicted zscore
Set type: genes predicted for the term from their co-expression with genes already linked to it

Genes (42):
- Klp64D (Kinesin-like protein at 64D)
- Vps2 (Vacuolar protein sorting 2)
- HDAC4 (Histone deacetylase 4)
- Rim2 (Replication in mitochondria 2)
- Synj (Synaptojanin)
- SLC22A (SLC22A family member)
- shrb (shrub)
- bchs (blue cheese)
- SCAR (SCAR)
- C1GalTA (Core 1 Galactosyltransferase A)
- spg (sponge)
- Idgf3 (Imaginal disc growth factor 3)
- Spn42Da (Serpin 42Da)
- hook (hook)
- alphaSnap (alpha Soluble NSF attachment protein)
- pigs (pickled eggs)
- Rop (Ras opposite)
- crq (croquemort)
- GlcT (Glucosylceramide synthase)
- ATP6AP2 (ATPase H+ transporting accessory protein 2)
- PGRP-LF (Peptidoglycan recognition protein LF)
- Ilp6 (Insulin-like peptide 6)
- wkd (whacked)
- Rel (Relish)
- LKRSDH (Lysine ketoglutarate reductase/saccharopine dehydrogenase)
- PGRP-LC (Peptidoglycan recognition protein LC)
- puc (puckered)
- subdued (subdued)
- Tig (Tiggrin)
- Ire1 (Inositol-requiring enzyme-1)
- daw (dawdle)
- Klp68D (Kinesin-like protein at 68D)
- Opa1 (Optic atrophy 1)
- Pi3K59F (Phosphatidylinositol 3-kinase 59F)
- Rab7 (Rab7)
- Efr (ER GDP-fucose transporter)
- gzl (godzilla E3 ubiquitin protein ligase)
- Xbp1 (X box binding protein-1)
- Exo84 (Exocyst 84)
- Mctp (Multiple C2 domain and transmembrane region protein)
- l(2)gd1 (lethal (2) giant discs 1)
- SREBP (Sterol regulatory element binding protein)

Gene set: regulation of synaptic vesicle exocytosis (GO:2000300)
